Organism: Homo sapiens
Source: miEAA, miRPathDB Reactome mature

microRNAs (13):
hsa-miR-125b-5p hsa-miR-133a-3p hsa-miR-2861 hsa-miR-200a-3p hsa-miR-145-5p hsa-miR-125a-5p hsa-miR-193a-3p hsa-miR-96-3p hsa-miR-22-3p hsa-miR-301a-5p hsa-miR-146b-5p hsa-miR-124-3p hsa-miR-146a-5p

microRNA set: PI3K events in ERBB2 signaling
